M.vrpaaap
Caenorhabditis elegans, WormBase anatomy annotations

post-embryonic cell of pedigree M.vrpaaap

Identifier: WBbt:0007200
Parent terms: is a post-embryonic cell

Genes expressed here (2):
- lin-12 (lin-12/Notch intracellular domain): WBPaper00044842
- sem-2 (Transcription factor sem-2): WBPaper00038130
